Organism: Mus musculus
Source: miEAA, miRTarBase mature

microRNAs (2):
mmu-miR-17-5p, mmu-miR-324-3p

microRNA set: Ralgds
